TPT1
Homo sapiens, miEAA, miRTarBase mature

microRNAs (29):
hsa-let-7b-5p, hsa-miR-100-3p, hsa-miR-1245b-5p, hsa-miR-1304-5p, hsa-miR-16-5p, hsa-miR-1915-3p, hsa-miR-27a-3p, hsa-miR-27b-3p, hsa-miR-29b-3p, hsa-miR-3142, hsa-miR-3200-3p, hsa-miR-3614-5p, hsa-miR-374b-5p, hsa-miR-3926, hsa-miR-4726-3p, hsa-miR-5008-5p, hsa-miR-544a, hsa-miR-6069, hsa-miR-6089, hsa-miR-615-3p, hsa-miR-6500-3p, hsa-miR-6764-5p, hsa-miR-6765-5p, hsa-miR-6795-3p, hsa-miR-6826-3p,
hsa-miR-6840-3p, hsa-miR-6887-3p, hsa-miR-92a-3p, hsa-miR-92b-3p
